# Chronic schizophrenia

Organism: Homo sapiens
Source: DisGeNET, all sources
Class: Mental or Behavioral Dysfunction

Score 0.3 or more (10):
- LEP (leptin)
- ASAH1 (N-acylsphingosine amidohydrolase 1)
- ACE (angiotensin I converting enzyme)
- IL2RG (interleukin 2 receptor subunit gamma)
- SP1 (Sp1 transcription factor)
- PDLIM5 (PDZ and LIM domain 5)
- IGF2BP2 (insulin like growth factor 2 mRNA binding protein 2)
- MLC1 (modulator of VRAC current 1)
- CHGB (chromogranin B)
- HSPA9 (heat shock protein family A (Hsp70) member 9)

Score below 0.1, mostly text-mined (38):
- COMT (catechol-O-methyltransferase)
- BDNF (brain derived neurotrophic factor)
- DRD3 (dopamine receptor D3)
- IL6 (interleukin 6)
- TNF (tumor necrosis factor)
- CALM1 (calmodulin 1)
- CALM2 (calmodulin 2)
- CALM3 (calmodulin 3)
- KRIT1 (KRIT1 ankyrin repeat containing)
- CYP1A2 (cytochrome P450 family 1 subfamily A member 2)
- DBH (dopamine beta-hydroxylase)
- DNMT1 (DNA methyltransferase 1)
- EDA (ectodysplasin A)
- G6PD (glucose-6-phosphate dehydrogenase)
- GLI2 (GLI family zinc finger 2)
- NRG1 (neuregulin 1)
- HTR2A (5-hydroxytryptamine receptor 2A)
- HTR2C (5-hydroxytryptamine receptor 2C)
- IDE (insulin degrading enzyme)
- IL1B (interleukin 1 beta)
- IL1RN (interleukin 1 receptor antagonist)
- IL18 (interleukin 18)
- NOS1 (nitric oxide synthase 1)
- PAK3 (p21 (RAC1) activated kinase 3)
- POMC (proopiomelanocortin)
- WNK3 (WNK lysine deficient protein kinase 3)
- SP4 (Sp4 transcription factor)
- TCF4 (transcription factor 4)
- TLR4 (toll like receptor 4)
- NRG3 (neuregulin 3)
- RTN4 (reticulon 4)
- MCCC2 (methylcrotonyl-CoA carboxylase subunit 2)
- FTO (FTO alpha-ketoglutarate dependent dioxygenase)
- CAMKMT (calmodulin-lysine N-methyltransferase)
- TET1 (tet methylcytosine dioxygenase 1)
- NDEL1 (nudE neurodevelopment protein 1 like 1)
- FOXP2 (forkhead box P2)
- ECT (centralopathic epilepsy)

UMLS: C0221765
